# DNA strand exchange activator activity

Organism: Rattus norvegicus
Source: Gene Ontology annotations
Aspect: molecular function
Evidence codes: ISO sequence orthology

Binds to and increases a DNA strand exchange activity.

Genes annotated directly (1):
- Rad51ap1 (RAD51 associated protein 1): enables, ISO

Identifier: GO:0140619
Parent terms: is a enzyme activator activity
